Organism: Sus scrofa
Source: Gene Ontology annotations
Aspect: biological process
Evidence codes: IEA electronic annotation; IMP mutant phenotype; ISS sequence or structural similarity

Genes annotated directly (2):
- APOE (apolipoprotein E): involved in, IEA; ISS
- INS (insulin): involved in, IMP PMID:8069456

Further genes annotated to more specific terms (2):
GLUL, SELENOK

GO term: lipoprotein biosynthetic process
The chemical reactions and pathways resulting in the formation of any conjugated, water-soluble protein in which the covalently attached nonprotein group consists of a lipid or lipids.
Identifier: GO:0042158
Synonyms: lipoprotein anabolism; lipoprotein biosynthesis; lipoprotein formation; lipoprotein synthesis
Parent terms: is a macromolecule biosynthetic process; is a lipoprotein metabolic process
Child terms with annotated genes: protein lipidation (2)
